# intracellular zinc ion homeostasis

Organism: Bos taurus
Source: Gene Ontology annotations
Aspect: biological process
Evidence codes: IBA biological aspect of ancestor; IEA electronic annotation; ISS sequence or structural similarity

A homeostatic process involved in the maintenance of a steady state level of zinc ions within a cell.

Genes annotated directly (4):
- MT3 (metallothionein 3): involved in, ISS; IBA
- SLC30A7 (solute carrier family 30 member 7): involved in, IEA; IBA
- SLC39A14 (solute carrier family 39 member 14): involved in, ISS
- SLC39A4 (solute carrier family 39 member 4): involved in, ISS

Genes annotated directly: involved in, IBA (7):
- MTNR1A (melatonin receptor 1A)
- LOC101907769 (metallothionein-1A-like)
- P55943
- MT1A (metallothionein-1A)
- LOC613358 (metallothionein 1E)
- MT2A (metallothionein 2A)
- P55942

Genes annotated directly: involved in, IEA (10):
- SLC39A7 (solute carrier family 39 member 7)
- SLC30A5 (solute carrier family 30 member 5)
- MCOLN1 (mucolipin TRP cation channel 1)
- TMEM163 (transmembrane protein 163)
- SLC30A8 (solute carrier family 30 member 8)
- SLC1A1 (solute carrier family 1 member 1)
- SLC39A8 (solute carrier family 39 member 8)
- ATP13A2 (ATPase cation transporting 13A2)
- ZNG1 (Zn regulated GTPase metalloprotein activator 1)
- TMC8 (transmembrane channel like 8)

Genes annotated directly: involved in, IBA; IEA (4):
- SLC30A1 (solute carrier family 30 member 1)
- SLC30A10 (solute carrier family 30 member 10)
- SLC30A9 (solute carrier family 30 member 9)
- SLC39A13 (solute carrier family 39 member 13)

Identifier: GO:0006882
Synonyms: cellular zinc ion homeostasis
Parent terms: is a intracellular monoatomic cation homeostasis; is a inorganic ion homeostasis
